# Rad51B-Rad51C-Rad51D-XRCC2 complex

Organism: Aspergillus nidulans FGSC A4
Source: Gene Ontology annotations
Aspect: cellular component
Evidence codes: IBA biological aspect of ancestor; IEA electronic annotation

A DNA recombinase mediator complex that contains the Rad51 paralogs RAD51B, RAD51C, RAD51D, and XRCC2, or orthologs thereof.

Genes annotated directly (2):
- ANIA_10322 (putative Rad51 family DNA repair protein): part of, IBA; IEA
- ANIA_06728 (uncharacterized protein): part of, IBA

Identifier: GO:0033063
Synonyms: BCDX2 complex
Parent terms: is a DNA recombinase mediator complex; is a nuclear protein-containing complex
